GO term: L-threonine catabolic process
Species: Xenopus laevis
Database: Gene Ontology annotations
Description: The chemical reactions and pathways resulting in the breakdown of L-threonine.
Identifier: GO:0006567
Synonyms: threonine breakdown; threonine catabolism; threonine degradation
Parent terms: is a L-threonine metabolic process; is a amino acid catabolic process; is a proteinogenic amino acid catabolic process
Aspect: biological process
Evidence codes: IEA electronic annotation

Genes annotated directly (2):
- gcat.L (glycine C-acetyltransferase L homeolog): acts upstream of or within, IEA
- gcat.S (glycine C-acetyltransferase S homeolog): acts upstream of or within, IEA
